DMTF1 (Homo sapiens): relations recorded in MSigDB transcription factor motif sets

DMTF1 has its expression controlled by BPTF; E4F1; ELF1; ELK1; ETS1; ETS2; ETV7; GABPA; GABPB2; HSF1; KAT2B; LMO2; MEIS1; REPIN1; SP1; SPI1; TFCP2; ZIC1; ZNF384.